Organism: Drosophila melanogaster
Source: Alliance of Genome Resources disease annotations
Evidence codes: IEA electronic annotation

Associated genes (1):
- CG9951 (uncharacterized protein): implicated via orthology, IEA based on CCDC22 (Hsa)

Disease: Ritscher-Schinzel syndrome 2
A Ritscher-Schinzel syndrome that has material basis in mutation in the CCDC22 gene on chromosome Xp11.
Identifier: DOID:0060572
Synonyms: CCDC22-RELATED CONDITION; RTSC2
Parent terms: is a Ritscher-Schinzel syndrome; is a X-linked recessive disease; is a intellectual disability
